# development of primary female sexual characteristics

Organism: Homo sapiens
Source: Gene Ontology annotations
Aspect: biological process
Evidence codes: IEA electronic annotation; ISS sequence or structural similarity

The process whose specific outcome is the progression of the primary female sexual characteristics over time, from their formation to the mature structure. The primary female sexual characteristics are the ovaries, and they develop in response to sex hormone secretion.

Genes annotated directly (2):
- ADCYAP1R1 (ADCYAP receptor type I): involved in, IEA
- LHFPL2 (LHFPL tetraspan subfamily member 2): involved in, ISS; IEA

Further genes annotated to more specific terms (54):
- PTPRN (protein tyrosine phosphatase receptor type N)
- SLIT2 (slit guidance ligand 2)
- LEP (leptin)
- MMP2 (matrix metallopeptidase 2)
- CASP2 (caspase 2)
- BMPR1B (bone morphogenetic protein receptor type 1B)
- INHA (inhibin subunit alpha)
- NR2F2 (nuclear receptor subfamily 2 group F member 2)
- EIF2B2 (eukaryotic translation initiation factor 2B subunit beta)
- FSHB (follicle stimulating hormone subunit beta)
- MMP14 (matrix metallopeptidase 14)
- EIF2B5 (eukaryotic translation initiation factor 2B subunit epsilon)
- EIF2B4 (eukaryotic translation initiation factor 2B subunit delta)
- HYAL3 (hyaluronidase 3)
- CTNNA1 (catenin alpha 1)
- FSHR (follicle stimulating hormone receptor)
- ANG (angiogenin)
- AKAP8 (A-kinase anchoring protein 8)
- NR5A2 (nuclear receptor subfamily 5 group A member 2)
- EREG (epiregulin)
- NUP107 (nucleoporin 107)
- LSM14B (LSM family member 14B)
- NOTCH1 (notch receptor 1)
- IDH1 (isocitrate dehydrogenase (NADP(+)) 1)
- FOXL2 (forkhead box L2)
- CEBPB (CCAAT enhancer binding protein beta)
- ZNF830 (zinc finger protein 830)
- AMH (anti-Mullerian hormone)
- ROBO2 (roundabout guidance receptor 2)
- VEGFA (vascular endothelial growth factor A)
- KITLG (KIT ligand)
- CCDC182 (coiled-coil domain containing 182)
- SOD1 (superoxide dismutase 1)
- ZFP42 (ZFP42 zinc finger protein)
- CASP3 (caspase 3)
- TNFAIP6 (TNF alpha induced protein 6)
- KIT (KIT proto-oncogene, receptor tyrosine kinase)
- SLIT3 (slit guidance ligand 3)
- CGA (glycoprotein hormones, alpha polypeptide)
- INHBA (inhibin subunit beta A)
- INHBB (inhibin subunit beta B)
- CYP19A1 (cytochrome P450 family 19 subfamily A member 1)
- NR5A1 (nuclear receptor subfamily 5 group A member 1)
- PDGFRA (platelet derived growth factor receptor alpha)
- MMP19 (matrix metallopeptidase 19)
- LHB (luteinizing hormone subunit beta)
- NRIP1 (nuclear receptor interacting protein 1)
- NPPC (natriuretic peptide C)
- QSOX2 (quiescin sulfhydryl oxidase 2)
- AMHR2 (anti-Mullerian hormone receptor type 2)
- GNAS (GNAS complex locus)
- NPR2 (natriuretic peptide receptor 2)
- LHCGR (luteinizing hormone/choriogonadotropin receptor)
- SMAD4 (SMAD family member 4)

Identifier: GO:0046545
Parent terms: is a development of primary sexual characteristics; part of female sex differentiation
Child terms with annotated genes: female gonad development (54)
